GO term: meiotic spindle midzone assembly
Species: Aspergillus nidulans FGSC A4
Database: Gene Ontology annotations
Description: The formation of the spindle midzone, the area in the center of the spindle where the spindle microtubules from opposite poles overlap, as a part of the process of meiosis.
Identifier: GO:0051257
Synonyms: meiotic spindle midzone biogenesis; meiotic spindle midzone biosynthesis; meiotic spindle midzone formation; spindle midzone assembly involved in meiosis; spindle midzone biogenesis involved in meiosis; spindle midzone biosynthesis involved in meiosis
Parent terms: is a spindle midzone assembly; is a meiotic cell cycle process; part of meiotic nuclear division
Aspect: biological process
Evidence codes: IBA biological aspect of ancestor

Genes annotated directly (1):
- ANIA_05403 (uncharacterized protein): involved in, IBA
